Organism: Homo sapiens
Source: Rat Genome Database disease ontology annotations
Evidence codes: EXP inferred from experiment; HEP high-throughput expression pattern; IAGP association of genotype and phenotype; IDA direct assay; IEP expression pattern; ISO sequence orthology; ISS sequence or structural similarity

Genes annotated directly (76):
- ACKR1 (atypical chemokine receptor 1 (Duffy blood group)): IEP PMID:38937456
- AKT1 (AKT serine/threonine kinase 1): IEP PMID:31874165
- APOA1 (apolipoprotein A1): IEP PMID:20463180
- ATP11A (ATPase phospholipid transporting 11A): EXP from CTD PMID:23583980
- BRD4 (bromodomain containing 4): IDA PMID:23759512
- CCL13 (C-C motif chemokine ligand 13): ISO from CTD PMID:28434932
- CCR3 (C-C motif chemokine receptor 3): severity, IEP PMID:34790776
- CFLAR (CASP8 and FADD like apoptosis regulator): IEP PMID:22582174
- CFTR (CF transmembrane conductance regulator): IAGP from ClinVar PMID:10639207; IAGP from ClinVar PMID:11280952
- CHI3L1 (chitinase 3 like 1): treatment, IEP PMID:35222369
- CHIA (chitinase acidic): HEP PMID:35122869
- CHIT1 (chitinase 1): HEP PMID:35122869; IEP PMID:17631992; IEP PMID:22826322; 1 more | treatment, IEP PMID:35222369; ISO PMID:33078933
- CRLF2 (cytokine receptor like factor 2): IEP PMID:24081992
- CTSS (cathepsin S): disease progression, HEP PMID:27490795
- CXCL14 (C-X-C motif chemokine ligand 14): severity, IEP PMID:34790776
- CXCL5 (C-X-C motif chemokine ligand 5): IAGP PMID:20137269; IEP PMID:11751193
- DDR1 (discoidin domain receptor tyrosine kinase 1): IEP PMID:30119248 | treatment, ISO PMID:30119248
- DPP9 (dipeptidyl peptidase 9): EXP from CTD PMID:23583980
- DSP (desmoplakin): EXP from CTD PMID:23583980
- EHMT2 (euchromatic histone lysine methyltransferase 2): IDA PMID:24652950
- EP300 (EP300 lysine acetyltransferase): IEP PMID:30119248 | treatment, ISO PMID:30119248
- ESR1 (estrogen receptor 1): EXP from CTD PMID:30165855
- F3 (coagulation factor III, tissue factor): IEP PMID:10946084
- FAM13A (family with sequence similarity 13 member A): EXP from CTD PMID:23583980
- FAS (Fas cell surface death receptor): ISO PMID:15148335
- FASLG (Fas ligand): ISO PMID:15148335
- FGFR2 (fibroblast growth factor receptor 2): IEP PMID:29722558
- FOSL2 (FOS like 2, AP-1 transcription factor subunit): ISS from MouseDO
- GPER1 (G protein-coupled estrogen receptor 1): EXP from CTD PMID:30165855
- HBA1 (hemoglobin subunit alpha 1): IEP PMID:20836851
- HBA2 (hemoglobin subunit alpha 2): IEP PMID:20836851
- HBB (hemoglobin subunit beta): IEP PMID:20836851
- HIF1A (hypoxia inducible factor 1 subunit alpha): EXP from CTD PMID:28434932
- HLA-DRB1 (major histocompatibility complex, class II, DR beta 1): susceptibility, IAGP PMID:21373184
- HSPA1A (heat shock protein family A (Hsp70) member 1A): susceptibility, IAGP PMID:26496868
- HSPA1B (heat shock protein family A (Hsp70) member 1B): susceptibility, IAGP PMID:26496868
- HSPA1L (heat shock protein family A (Hsp70) member 1 like): susceptibility, IAGP PMID:26496868
- IL2RA (interleukin 2 receptor subunit alpha): IEP PMID:21309737
- IL33R (interleukin 33 receptor): IEP PMID:14555548
- KLRK1 (killer cell lectin like receptor K1): IEP PMID:19363685
- MAPT (microtubule associated protein tau): susceptibility, IAGP PMID:39425105
- MICA (MHC class I polypeptide-related sequence A): IAGP PMID:19363685; IEP PMID:19363685
- MIR184 (microRNA 184): IEP PMID:31874165
- MIR31 (microRNA 31): IEP PMID:31874165
- MMP1 (matrix metallopeptidase 1): IEP PMID:18447576
- MMP3 (matrix metallopeptidase 3): EXP from CTD PMID:28434932; IEP PMID:21871427
- MUC1 (mucin 1, cell surface associated): IEP PMID:22963039
- MUC5B (mucin 5B, oligomeric mucus/gel-forming): EXP from CTD PMID:23583980; IAGP from ClinVar PMID:21506741
- NTRK2 (neurotrophic receptor tyrosine kinase 2): IEP PMID:21330466
- PARN (poly(A)-specific ribonuclease): EXP from CTD PMID:25848748
- PARP1 (poly(ADP-ribose) polymerase 1): IEP PMID:23260200
- PLAU (plasminogen activator, urokinase): EXP from CTD PMID:18491991
- POT1 (protection of telomeres 1): ISS from MouseDO
- PTGS2 (prostaglandin-endoperoxide synthase 2): IAGP PMID:21319594; IDA PMID:20203246; IEP PMID:14511257
- RNASE3 (ribonuclease A family member 3): severity, IEP PMID:34790776
- RORA (RAR related orphan receptor A): ameliorates, IEP PMID:34790776
- RTEL1 (regulator of telomere elongation helicase 1): EXP from CTD PMID:25848748
- SERPINE2 (serpin family E member 2): IEP PMID:25199049
- SETD2 (SET domain containing 2, histone lysine methyltransferase): exacerbates, IAGP PMID:33533494
- SFTPA2 (surfactant protein A2): EXP from CTD; IAGP from ClinVar PMID:12476938; IAGP from ClinVar PMID:16292672; 5 more
- SFTPC (surfactant protein C): EXP from CTD; IAGP from ClinVar; IAGP from ClinVar PMID:14735158; 6 more
- SLC40A1 (solute carrier family 40 member 1): severity, IEP PMID:34790776
- SMAD2 (SMAD family member 2): IEP PMID:31874165
- SMAD6 (SMAD family member 6): IEP PMID:31874165
- ST14 (ST14 transmembrane serine protease matriptase): EXP from CTD PMID:26599507
- STAT3 (signal transducer and activator of transcription 3): EXP from CTD PMID:30481203; IEP PMID:22684844
- STN1 (STN1 subunit of CST complex): EXP from CTD PMID:23583980
- TERC (telomerase RNA component): EXP from CTD PMID:17392301
- TERT (telomerase reverse transcriptase): EXP from CTD PMID:17392301; IAGP from ClinVar PMID:15814878; IAGP from ClinVar PMID:16199547; 29 more
- TFPI (tissue factor pathway inhibitor): severity, IEP PMID:10946084
- THBD (thrombomodulin): severity, IEP PMID:20418386
- TNF (tumor necrosis factor): EXP from CTD PMID:8473757; ISS from MouseDO
- TRPA1 (transient receptor potential cation channel subfamily A member 1): treatment, ISO PMID:38635081
- TSLP (thymic stromal lymphopoietin): IEP PMID:24081992
- WNT5A (Wnt family member 5A): EXP from CTD PMID:28726637
- YTHDF1 (YTH N6-methyladenosine RNA binding protein F1): EXP from CTD PMID:37742376

Disease: idiopathic pulmonary fibrosis
A pulmonary fibrosis that is characterized by scarring of the lung characterized by stiffness in the lungs and makes it difficult to breathe.
Identifier: DOID:0050156
Synonyms: cryptogenic fibrosing alveolitis; familial idiopathic pulmonary fibrosis; fibrocystic pulmonary dysplasia; fibrocystic pulmonary dysplasias; Idiopathic Fibrosing Alveolitis, Chronic Form; idiopathic pulmonary fibroses
Parent terms: is a autosomal dominant disease; is a pulmonary fibrosis
